# LINC01806

Organism: Homo sapiens
Source: Enrichr library lncHUB lncRNA Co-Expression
Set type: genes whose expression correlates most with the named gene across public RNA-seq samples
Resource: https://amp.pharm.mssm.edu/lnchub/

Genes (100):
ABTB3 ADK AFAP1L2 APLP2 ATL2 ATP13A3 ATP13A4 C16orf46 C16orf89 CARNMT1 CCNC CDC27 CDC50B CDH1 CDS1 CLIC2 CLIC3 CLIP4 CLN5 CNNM2 CPQ CRYBG3 CRYGN CTSB DAPK2
DIO1 DIO2 DMRT3 DRC11 DUOX1 DUOX2 DUOXA1 EXOC6 FOXE1 FSCN2 HHEX HIRA HOMER1 HSPA5 INPP5J ITSN2 IYD KCNJ16 LIPG LPCAT2 LRRC2 MAGT1 MAOA MARVELD2 MBIP
MESD MPZL3 MUC15 NKX2-1 NPNT NT5C2 NUS1 OCLN OTOS PAPOLG PAX8 PDE8B PDIK1L PEF1 PI4K2B PLA2R1 PLPP3 PPP1R14C PPP1R2 PPP1R21 PPP1R2B PUS10 RIOX2 RSPH6A SELENOF
SFTA3 SH3BGRL2 SLC20A2 SLC25A29 SLC26A4 SLC26A7 SLC4A5 SNX5 SPRING1 ST6GAL2 SYTL3 TG TMEM243 TMEM267 TMEM50B TPMT TPO TRMT9B TSHR TXNL1 VEZT ZBED2 ZBTB2 ZNF770 ZNF804B
